# bioactive lipid receptor activity

Organism: Homo sapiens
Source: Harmonizome dataset GO Molecular Function Annotations 2015
Set type: molecular function

Combining with a bioactive lipid and transmitting the signal across the membrane by activating an associated G-protein; promotes the exchange of GDP for GTP on the alpha subunit of a heterotrimeric G-protein complex. A bioactive lipid is a lipid for which changes in lipid levels result in functional consequences in a variety of cellular processes. (Gene Ontology, GO_0045125)

Genes (10):
S1PR4, S1PR2, S1PR5, GPR6, LPAR2, S1PR1, LPAR1, FFAR1, S1PR3, LPAR3

Link: http://amigo.geneontology.org/amigo/term/GO:0045125
